mast cells IgE
Mus musculus, Enrichr library Mouse Gene Atlas

Set type: genes expressed above or below average in a tissue or tissue sample
Resource: http://biogps.org/downloads/

Genes (597):
1700008N17Rik, 1700111N16Rik, 2310001H17Rik, 2310007O11Rik, 2700008E08Rik, 2810403D21Rik, 2900034C19Rik, 4732440D04Rik, 4733401D01Rik, 4833406M21Rik, 4833411I10Rik, 4833420D23Rik, 4833420L08Rik, 4930412C18Rik, 4930473H19Rik, 4930503L19Rik, 4930535I16Rik, 4930566N20Rik, 4932441P12Rik, 4933402E15Rik, 4933407I18Rik, 4933416M06Rik, 4933426I03Rik, 4933440J02Rik, 5730416F02Rik,
5830426K05Rik, 5830456J23Rik, 5830487K18Rik, 5930427L02Rik, 6030458E02Rik, 6330403N20Rik, 6820402A03Rik, 8030423J24Rik, 9030405F24Rik, 9130230N09Rik, 9330118A15Rik, 9430014F16Rik, 9430019H13Rik, 9430029E18Rik, 9430052A13Rik, 9530034D02Rik, A230102O21Rik, A330102K18Rik, A430105P17Rik, A630026N12Rik, A730011C13Rik, A730082K24Rik, A930007A09Rik, A930007D18Rik, A930035D04Rik,
A930036I15Rik, AA407175, AA517545, Abcc1, Abl1, Acot2, Acp6, Acsl1, Actr1a, Adam10, Adgrg3, Adora2b, Adprh, Adra2b, Aff4, Afmid, Ago2, Ahr, AI447881, AI593442, AI596198, AI645535, AI854703, Akap13, Akr1c13,
Alkbh3, Alkbh5, Alox5, Alox8, Anapc11, Anapc16, Angpt1, Anxa7, Ap3b1, Ap3m1, Ap5m1, Aph1b, Appl1, Aqp9, Arap3, Arglu1, Arhgap17, Arhgap18, Arhgap20, Arhgap6, Arhgef28, Asb7, Atf4, Atg16l1, Atp1b1,
Atp7b, Atxn1, AU014972, AU015603, AU022537, AU040320, AU044157, B230217O12Rik, B430319G15Rik, B4galt7, B930012P20Rik, Bbs10, Bbs12, BC003883, BC016495, BC053393, Bcl2l12, Bid, Birc6, Bltp3b, Bmi1, Bmp2k, Bptf, Brd1, Brox,
Brsk2, C130013H08Rik, C530007A02Rik, C77405, C79490, C80060, C80171, C80889, Cacng8, Cbfa2t3, Ccdc22, Ccdc28a, Ccdc32, Ccdc82, Ccnd2, Ccny, Cd200r3, Cd200r4, Cd93, Cdc50a, Cdh3, Cdyl, Celf2, Chek2, Chst15,
Chsy1, Cibar1, Ckap5, Clcn5, Clnk, Cma1, Cmtm7, Cobl, Colgalt1, Cox11, Cpa3, Cpt1a, Crebbp, Crebl2, Crebrf, Csf2rb, Csf2rb2, Csgalnact2, Csnk1g1, Csnk2a1, Ctla2b, Cux1, Cxxc5, Ahrr, Cyth3,
D030020J04Rik, D10Ertd709e, D1Ertd185e, D430030G11Rik, D4Ertd58e, D9Ertd256e, Dapp1, Dcaf10, Dclre1a, Dclre1b, Dctn4, Ddit3, Ddx39a, Dennd1b, Dennd4c, Dhcr24, Hrh2, Diaph2, Dino, Dnajc19, Dnajc21, Drd3, Dstyk, Dtnb, Dusp19,
E030047P09Rik, E130101E03Rik, E130107B13Rik, Efcab14, Eif2ak4, Eif2b5, Eif2s2, Elovl1, Elovl7, Eml6, Epc1, Ergic1, Ero1a, Etnk1, Exoc8, Faap20, Fadd, Fam117b, Fam120a, Fam20b, Fam76a, Fam81b, Fancb, Fancl, Fbln5,
Fbxl17, Fcer1a, Fgf3, Flcn, Flii, Fnip1, Foxn2, Foxo3, Frmd4a, Frmpd1, Gab2, Galc, Galnt17, Gapvd1, Gas2l3, Gatad1, Gemin8, Gfod1, Gid8, Glra4, Gm13238, Gm15663, Gm7072, Gm9054, Gm9757,
Gm9885, Gna12, Gna14, Gnb4, Gnpda2, Gpatch2, Grk5, Grm2, Gsdme, Gsk3b, Gtpbp2, Gzmb, H2-Ea, Haus2, Hcfc2, Hip1, Hmg20a, Hnf1a, Hoxa4, Hoxb2, Hoxb5os, Hs6st2, Id2, Ikzf4, Il1rl1,
Il4, Ino80dos, Inpp4b, Inpp5b, Inpp5e, Insr, Ints9, Iqgap1, Itch, Itpr2, Itsn2, Kdm1a, Kdm5a, Kdm5b, Kdm5c, Kdm6a, Kdsr, Kif5b, Kit, Klf13, Klhl9, Klra15, Kmt2c, Krtap13-22, Lamb1,
Lamtor1, Lamtor3, Lasp1, Ldah, Ldlr, Leprot, Leprotl1, Lig3, Lims1, LOC100044751, LOC100503330, LOC100503873, LOC541456, LOC552911, Lpar6, Lysmd3, Maob, Map3k2, Map3k7, Map4k3, Mastl, Mbd1, Mbnl1, Mboat1, Mboat7,
Mc1r, Mcpt-ps1, Mcpt2, Mctp1, Mfsd6, Mfsd8, Mical1, Micu1, Mindy1, Mindy2, Mir22hg, Mitf, Mnt, Mospd2, Mpv17, Mrgprb1, Mrgpre, Ms4a2, Msmo1, Mthfd2, Mtmr2, Mtmr6, Mto1, Mtss1, Mvb12b,
Mxd4, Myl6b, Nav1, Ncoa3, Ncor1, Ndst3, Nedd4l, Nek7, Nelfb, Neurl3, Neurod4, Nfatc2, Nhsl3, Nmt2, Notch2, Nrip3, Nup155, Nwd1, Or4e2, Or51b6, Osbpl8, Otulinl, P2rx4, P2ry14, Pacc1,
Pafah2, Pals2, Pank1, Parp3, Patz1, Paxbp1, Pcdhb18, Pde1c, Pde3b, Pdp2, Pdxk, Pdzd8, Pear1, Pgr, Pid1, Plag1, Plcd4, Plgrkt, Plscr1, Plscr4, Plxnb3, Pofut4, Polh, Polr1f, Ppp1r13b,
Ppp2r5c, Primpol, Prkab1, Prkacb, Prkca, Prkcb, Prkce, Prr15, Prrc1, Prrc2c, Psen2, Psmd13, Ptar1, Ptgs1, Ptp4a2, Ptpn3, Ptprg, Pvt1, Qng1, Rab14, Rab19, Rab27b, Rab38, Rabep1, Rabepk,
Rad51d, Rai1, Ran, Rap2b, Rb1, Rbbp5, Rbm14, Rbm15, Rbm4b, Rbmx, Rcor1, Rcor3, Rell1, Rfc2, Rffl, Rgs12, Rgs13, Rgs18, Ric1, Ric8a, Ripply2, Rmdn1, Rmnd5b, Rnasel, Rnf114,
Rnf128, Rnf130, Rnf166, Rnf6, Ror1, Rpgrip1, Rps6ka2, Rreb1, Rsad1, Rsf1, Runx1, Runx1t1, Runx3, Scaf8, Scin, Scyl3, Sec22c, Sec23ip, Selenoi, Selenot, Sema4b, Serpinb1a, Sesn2, Sfmbt1, Sft2d3,
Sfxn1, Sh2b3, Sh3pxd2b, Siah1a, Ski, Skil, Slc12a6, Slc18a2, Dda1, Slc24a3, Slc26a11, Slc35d1, Slc38a10, Slc39a1, Slc45a3, Lat2, Slc9a6, Sltm, Smim20, Snapc3, Snx15, Spred1, Srpra, St13, St6galnac3,
Stc1, Stim1, Stt3b, Stx3, Stxbp5, Sulf2, Surf2, Swt1, Synj2bp, Tagln2, Taok1, Taok3, Tap1, Tax1bp1, Tbc1d5, Tbc1d9b, Tbca, Tecpr1, Polk, Tes3-ps, Tex2, Tex261, Tex9, Tgfbr1, Thsd4,
Tiam1, Timmdc1, Tiparp, Tmem158, Tmem184c, Tmem219, Tmem64, Tnfsf8, Tns3, Tob2, Tpr, Tpsb2, Trappc13, Trib2, Trib3, Trim65, Trio, Tsc22d1, Tstd2, Ttc39b, Tusc1, Tut7, Twsg1, Tyms, Ubash3b,
Ube2w, Ubr2, Usp37, Usp40, Utp11, Utp18, Vegfc, Vezf1, Vkorc1l1, Vmn1r25, Vmn1r41, Vmn1r53, Vmn2r84, Vps13a, Vps29, Vps39, Vps52, Vps53, Vwa5a, Wls, Wtap, Xist, Ybey, Yeats2, Yipf4,
Yme1l1, Yod1, Ythdf2, Zbtb21, Zbtb35, Zbtb7c, Zc3hav1, Zfhx3, Zfp148, Zfp27, Zfp426, Zfp507, Zfp52, Zfp64, Zfp729a, Zfp800, Zmynd8, Zpbp2, Zpr1, Zscan26, Zzef1, Zzz3
